# regulation of distal tip cell migration (GO:1903354)

Organism: Caenorhabditis elegans
Source: WormEnrichr library GO Biological Process AutoRIF
Set type: genes linked to the term through PubMed papers that mention both

Genes (69):
abi-1, abl-1, alfa-1, blmp-1, cacn-1, cam-1, catp-5, catp-6, catp-7, cbp-1, cdc-42, ced-1, ced-10, chw-1, cog-1, cogc-1, cogc-3, daf-12, dbl-1, dre-1, dyn-1, ebp-2, egl-17, egl-20, emb-9,
fbl-1, gly-12, gly-13, gly-14, gon-1, hlh-12, ina-1, let-2, let-607, lig-4, lin-17, lin-18, lin-29, lmp-1, max-2, mig-15, mig-17, mig-18, mig-2, mig-38, mig-6, mom-5, nck-1, ndk-1, nmy-2,
pat-2, pat-3, rnf-1, rnf-121, sdn-1, seu-1, tln-1, unc-115, unc-129, unc-40, unc-5, unc-52, unc-53, unc-59, unc-6, unc-61, vab-10, vab-3, vang-1
